Organism: Homo sapiens
Source: DSigDB
Evidence: PubChem bioassay activity

Targets (7):
- RGS4 (regulator of G protein signaling 4): Potency 2.1192 uM
- VDR (vitamin D receptor): Potency 22.3872 uM
- CBX1 (chromobox 1): Potency 44.6684 uM
- GLS (glutaminase): Potency 8.9125 uM
- PTGER2 (prostaglandin E receptor 2)
- TSHR (thyroid stimulating hormone receptor): Potency 2.5119 uM
- CYP1A2 (cytochrome P450 family 1 subfamily A member 2)

Compound: cambinol
